# inositol hexakisphosphate kinase activity

Organism: Homo sapiens
Source: miEAA, miRPathDB GO Molecular function mature

microRNAs (1):
hsa-miR-361-3p
